Organism: Arabidopsis thaliana
Source: Gene Ontology annotations
Aspect: molecular function
Evidence codes: IDA direct assay; IEA electronic annotation; IMP mutant phenotype; ISS sequence or structural similarity

Genes annotated directly (12):
- ACO1: enables, IDA PMID:41604457; IEA
- ACO2: enables, IEA; ISS PMID:10409511
- AT1G77330 (2-oxoglutarate (2OG) and Fe(II)-dependent oxygenase superfamily protein): enables, IEA; ISS PMID:16212609
- AT5G43440 (2-oxoglutarate (2OG) and Fe(II)-dependent oxygenase superfamily protein): enables, ISS PMID:7579161
- AT1G12010 (2-oxoglutarate (2OG) and Fe(II)-dependent oxygenase superfamily protein): enables, IMP PMID:19513806; IEA
- AT2G30840 (2-oxoglutarate (2OG) and Fe(II)-dependent oxygenase superfamily protein): enables, ISS PMID:7579161
- AT3G61400 (2-oxoglutarate (2OG) and Fe(II)-dependent oxygenase superfamily protein): enables, ISS PMID:7579161
- EFE (ethylene-forming enzyme): enables, IEA; ISS PMID:8262380
- AT2G25450 (2-oxoglutarate (2OG) and Fe(II)-dependent oxygenase superfamily protein): enables, ISS PMID:7579161
- AT5G43450 (2-oxoglutarate (2OG) and Fe(II)-dependent oxygenase superfamily protein): enables, ISS PMID:7579161
- AT2G30830 (2-oxoglutarate (2OG) and Fe(II)-dependent oxygenase superfamily protein): enables, ISS PMID:7579161
- AT1G03400 (2-oxoglutarate (2OG) and Fe(II)-dependent oxygenase superfamily protein): enables, ISS PMID:7579161

GO term: 1-aminocyclopropane-1-carboxylate oxidase activity
Catalysis of the reaction: 1-aminocyclopropane-1-carboxylate + L-ascorbate + O2 = CO2 + dehydroascorbate + ethylene + 2 H2O + hydrogen cyanide. Ethene is also known as ethylene.
Identifier: GO:0009815
Synonyms: ACC oxidase activity
Parent terms: is a oxidoreductase activity, acting on paired donors, with incorporation or reduction of molecular oxygen, reduced ascorbate as one donor, and incorporation of one atom of oxygen
